Disease: Late infantile CLN10 disease
Species: Homo sapiens
Database: Orphanet rare diseases and associated genes
Identifier: ORPHA:700492
Parent terms: is a CLN10 disease

Associated genes (1):
- CTSD (cathepsin D): disease-causing germline mutation(s), PMID:32412666 PMID:34733232 PMID:34684815
